Multiple Sclerosis
Homo sapiens, Harmonizome dataset CTD Gene-Disease Associations

A demyelinating disease that involves damage to the fatty myelin sheaths around the axons of the brain and spinal cord resulting in demyelination and scarring. (Human Disease Ontology, DOID_2377)

Link: http://ctdbase.org/detail.go?type=disease&acc=MESH:D009103
Set type: disease
Association: gene-disease associations by manual literature curation
Measurement: association by literature curation

Genes (40):
HLA-DQB1 TNFSF14 CBLB MS2 MS3 MS4 HLA-DPB1 CIITA TNFAIP3 CD6 POMC STAT4 IL7R IL7 HLA-DRA CD40 TNFRSF1A IRF8 PTPRC BCHE HLA-DRB1 MCAM SLC11A1 IL1B CD58
IFNB1 CD24 CNR1 MTR APOE P2RX7 IL2RA CLEC16A ICAM1 KIF1B VCAM1 TYK2 IL12A PDCD1 SELE
